Organism: Caenorhabditis elegans
Source: WormBase anatomy annotations

Genes expressed here (1):
- unc-45 (UNC-45/Cro1/She4 central domain-containing protein): WBPaper00003891

Structure: caudal longitudinal muscle left
Caudal longitudinal male muscle
Identifier: WBbt:0003788
Parent terms: is a caudal longitudinal muscle
